# cell adhesion mediator activity

Organism: Macaca mulatta
Source: Gene Ontology annotations
Aspect: molecular function
Evidence codes: IBA biological aspect of ancestor; IEA electronic annotation; ISS sequence or structural similarity

The binding by a cell-adhesion protein on a cell surface to an adhesion molecule on another cell surface or an external substrate, to mediate adhesion of the cell to the external substrate or to another cell.

Genes annotated directly (2):
- NLGN3 (neuroligin 3): enables, ISS
- NLGN4X (neuroligin 4 X-linked): enables, IEA; ISS

Genes annotated directly: enables, IBA; IEA (4):
NECTIN1, NECTIN3, TMIGD1, VCAM1

Genes annotated directly: enables, IBA (14):
CNTN3 CNTN4 CNTN6 EMILIN1 HMCN1 IGSF9B LOC714190 MMRN1 MMRN2 MXRA5 NCAM2 NECTIN4 PVR TMIGD2

Genes annotated directly: enables, IEA (4):
- CDH1 (cadherin 1)
- CNTN2 (contactin 2)
- MIP (major intrinsic protein of lens fiber)
- NINJ1 (ninjurin 1)

Further genes annotated to more specific terms (56):
- CD47 (CD47 molecule)
- PPP1CA (protein phosphatase 1 catalytic subunit alpha)
- CLSTN2 (calsyntenin 2)
- JAM3 (junctional adhesion molecule 3)
- CNTN1 (contactin 1)
- CLSTN3 (calsyntenin 3)
- BCAM (basal cell adhesion molecule)
- LRRC4B (leucine rich repeat containing 4B)
- NFASC (neurofascin)
- ITGA11 (integrin subunit alpha 11)
- ITGA1 (integrin subunit alpha 1)
- CD209 (CD209 molecule)
- MYPN (myopalladin)
- RPSA (ribosomal protein SA)
- ESAM (endothelial cell adhesion molecule)
- ITGAD (integrin subunit alpha D)
- SVEP1 (sushi, von Willebrand factor type A, EGF and pentraxin domain containing 1)
- NRCAM (neuronal cell adhesion molecule)
- EPCAM (epithelial cell adhesion molecule)
- PLAUR (plasminogen activator, urokinase receptor)
- LRFN1 (leucine rich repeat and fibronectin type III domain containing 1)
- CDH5 (cadherin 5)
- CLSTN1 (calsyntenin 1)
- CLDN19 (claudin 19)
- DAG1 (dystroglycan 1)
- CHL1 (cell adhesion molecule L1 like)
- PALLD (palladin, cytoskeletal associated protein)
- ITGA2B (integrin subunit alpha 2b)
- LRRC4C (leucine rich repeat containing 4C)
- LRRC4 (leucine rich repeat containing 4)
- IZUMO1 (izumo sperm-oocyte fusion 1)
- ROBO4 (roundabout guidance receptor 4)
- NPTN (neuroplastin)
- CD200 (CD200 molecule)
- ITGAL (integrin subunit alpha L)
- NEXN (nexilin F-actin binding protein)
- ITGB1 (integrin subunit beta 1)
- CNTN5 (contactin 5)
- LINGO3 (leucine rich repeat and Ig domain containing 3)
- ITGA10 (integrin subunit alpha 10)
- ITGA2 (integrin subunit alpha 2)
- EMB (embigin)
- NINJ2 (ninjurin 2)
- DSCAML1 (DS cell adhesion molecule like 1)
- DSCAM (DS cell adhesion molecule)
- ITGAM (integrin subunit alpha M)
- CLDN3 (claudin 3)
- BSG (basigin)
- VTN (vitronectin)
- ITGB2 (integrin subunit beta 2)
- IGSF9 (immunoglobulin superfamily member 9)
- NTNG1 (netrin G1)
- ITGB3 (integrin subunit beta 3)
- MADCAM1 (mucosal vascular addressin cell adhesion molecule 1)
- GLDN (gliomedin)
- CLDN6 (claudin 6)

Identifier: GO:0098631
Synonyms: cell adhesion molecule; protein binding involved in cell adhesion
Parent terms: is a cell adhesion molecule binding
Child terms with annotated genes: cell adhesion receptor activity (8); laminin receptor activity (3); cell-cell adhesion mediator activity (39); cell-matrix adhesion mediator activity (10)
